Compound: Retinoic acid
Organism: Homo sapiens
Source: DSigDB
Evidence: approved drug, ChEMBL activity

Targets (9):
- VDR (vitamin D receptor): Potency 50118.7 nM; Potency 44668.4 nM; Potency 56234.1 nM
- EHMT2 (euchromatic histone lysine methyltransferase 2): Potency 50118.7 nM; Potency 22387.2 nM
- USP1 (ubiquitin specific peptidase 1): Potency 79432.8 nM
- NFE2L2 (NFE2 like bZIP transcription factor 2): Potency 54482.7 nM
- RARA (retinoic acid receptor alpha)
- HIF1A (hypoxia inducible factor 1 subunit alpha): Potency 251.2 nM
- KAT2A (lysine acetyltransferase 2A): Potency 31622.8 nM
- CYP2C9 (cytochrome P450 family 2 subfamily C member 9)
- RXRA (retinoid X receptor alpha): Potency 125.9 nM; Potency 2818.4 nM
